Gene set: Osteopathia striata-cranial sclerosis syndrome ORPHA:2780
Species: Homo sapiens
Database: Enrichr library Orphanet Augmented 2021
Set type: genes associated with a disease
Resource: http://www.orphadata.org/

Genes (101):
- ZNF609 (zinc finger protein 609)
- ANAPC1 (anaphase promoting complex subunit 1)
- KDM1A (lysine demethylase 1A)
- ACACA (acetyl-CoA carboxylase alpha)
- ICE1 (interactor of little elongation complex ELL subunit 1)
- EIF4B (eukaryotic translation initiation factor 4B)
- QSOX2 (quiescin sulfhydryl oxidase 2)
- GEMIN5 (gem nuclear organelle associated protein 5)
- CARM1 (coactivator associated arginine methyltransferase 1)
- BCL9 (BCL9 transcription coactivator)
- MDC1 (mediator of DNA damage checkpoint 1)
- TAF4 (TATA-box binding protein associated factor 4)
- JADE3 (jade family PHD finger 3)
- HUWE1 (HECT, UBA and WWE domain containing E3 ubiquitin protein ligase 1)
- MDN1 (midasin AAA ATPase 1)
- ALMS1 (ALMS1 centrosome and basal body associated protein)
- ZNF510 (zinc finger protein 510)
- ZBTB39 (zinc finger and BTB domain containing 39)
- KHSRP (KH-type splicing regulatory protein)
- ZMYM3 (zinc finger MYM-type containing 3)
- CHD4 (chromodomain helicase DNA binding protein 4)
- ZBTB5 (zinc finger and BTB domain containing 5)
- ZNF629 (zinc finger protein 629)
- PRKDC (protein kinase, DNA-activated, catalytic subunit)
- PRR12 (proline rich 12)
- URB1 (URB1 ribosome biogenesis factor)
- XPO4 (exportin 4)
- AMBRA1 (autophagy and beclin 1 regulator 1)
- MED1 (mediator complex subunit 1)
- RRP1B (ribosomal RNA processing 1B)
- URB2 (URB2 ribosome biogenesis homolog)
- ZNF324B (zinc finger protein 324B)
- EIF4G1 (eukaryotic translation initiation factor 4 gamma 1)
- PRPF8 (pre-mRNA processing factor 8)
- ANKRD52 (ankyrin repeat domain 52)
- GCN1 (GCN1 activator of EIF2AK4)
- PRPF19 (pre-mRNA processing factor 19)
- KDM5C (lysine demethylase 5C)
- EEF2 (eukaryotic translation elongation factor 2)
- HCFC1 (host cell factor C1)
- BEND3 (BEN domain containing 3)
- LIG3 (DNA ligase 3)
- LSM14B (LSM family member 14B)
- NSD2 (nuclear receptor binding SET domain protein 2)
- CKAP5 (cytoskeleton associated protein 5)
- DHX33 (DEAH-box helicase 33)
- FASN (fatty acid synthase)
- BLTP2 (bridge-like lipid transfer protein family member 2)
- FBXL19 (F-box and leucine rich repeat protein 19)
- SOCS7 (suppressor of cytokine signaling 7)
- PRRC2A (proline rich coiled-coil 2A)
- KMT2D (lysine methyltransferase 2D)
- LARS2 (leucyl-tRNA synthetase 2, mitochondrial)
- AMER1 (APC membrane recruitment protein 1)
- PDCD11 (programmed cell death 11)
- SPINDOC (spindlin interactor and repressor of chromatin binding)
- INCENP (inner centromere protein)
- COPG2 (coat protein complex I subunit gamma 2)
- RPTOR (regulatory associated protein of MTOR complex 1)
- IPO7 (importin 7)
- MTOR (mechanistic target of rapamycin kinase)
- BAZ1B (bromodomain adjacent to zinc finger domain 1B)
- CAMSAP1 (calmodulin regulated spectrin associated protein 1)
- SMC1A (structural maintenance of chromosomes 1A)
- NOP9 (NOP9 nucleolar protein)
- TRRAP (transformation/transcription domain associated protein)
- ZNF512B (zinc finger protein 512B)
- ZBTB12 (zinc finger and BTB domain containing 12)
- KDM3B (lysine demethylase 3B)
- CAD (carbamoyl-phosphate synthetase 2, aspartate transcarbamylase, and dihydroorotase)
- HNRNPU (heterogeneous nuclear ribonucleoprotein U)
- SSRP1 (structure specific recognition protein 1)
- ZC3H7B (zinc finger CCCH-type containing 7B)
- LHX4 (LIM homeobox 4)
- QSER1 (glutamine and serine rich 1)
- ZKSCAN2 (zinc finger with KRAB and SCAN domains 2)
- KLHL11 (kelch like family member 11)
- SENP3 (SUMO specific peptidase 3)
- DROSHA (drosha ribonuclease III)
- NACC1 (nucleus accumbens associated 1)
- TMX2P1 (thioredoxin related transmembrane protein 2 pseudogene 1)
- LRPPRC (leucine rich pentatricopeptide repeat containing)
- ZFTA (zinc finger translocation associated)
- POLA1 (DNA polymerase alpha 1, catalytic subunit)
- CHD8 (chromodomain helicase DNA binding protein 8)
- RBM12 (RNA binding motif protein 12)
- MSH6 (mutS homolog 6)
- SMARCD1 (SWI/SNF related BAF chromatin remodeling complex subunit D1)
- RBM12B (RNA binding motif protein 12B)
- CNOT1 (CCR4-NOT transcription complex subunit 1)
- HEATR1 (HEAT repeat containing 1)
- DDX42 (DEAD-box helicase 42)
- NUP153 (nucleoporin 153)
- GTF3C4 (general transcription factor IIIC subunit 4)
- NUP205 (nucleoporin 205)
- FANCC (FA complementation group C)
- TCF20 (transcription factor 20)
- MTA1 (metastasis associated 1)
- POLR1A (RNA polymerase I subunit A)
- XPO5 (exportin 5)
- LARP1 (La ribonucleoprotein 1, translational regulator)
